GO term: cytoplasm to vacuole targeting by the Cvt pathway
Species: Candida albicans SC5314
Database: Gene Ontology annotations
Description: A cytoplasm to vacuole targeting pathway that uses machinery common with autophagy. The Cvt vesicle is formed when the receptor protein, Atg19, binds to the complexes of the target protein (aminopeptidase or alpha-mannosidase homododecamers), forming the Cvt complex. Atg11 binds to Atg9 and transports the Cvt complex to the pre-autophagosome (PAS). The phagophore membrane expands around the Cvt complex (excluding bulk cytoplasm) forming the Cvt vesicle. This pathway is mostly observed in yeast.
Identifier: GO:0032258
Parent terms: is a protein targeting to vacuole; is a process utilizing autophagic mechanism
Aspect: biological process
Evidence codes: IBA biological aspect of ancestor; IMP mutant phenotype

Genes annotated directly (3):
- ATG9 (autophagy protein): acts upstream of or within, IMP PMID:17185534
- SEC34 (Golgi transport complex subunit): involved in, IBA
- CAALFM_C206620WA (Golgi transport complex subunit): involved in, IBA
